Gene set: Post-translational modification: biosynthesis of GPI-anchored proteins
Species: Homo sapiens
Database: Enrichr library BioPlanet 2019
Set type: genes taking part in a curated pathway
Resource: https://tripod.nih.gov/bioplanet/

Genes (29):
DPM1 DPM2 DPM3 GPAA1 GPLD1 PGAP1 PIGA PIGB PIGC PIGF PIGG PIGH PIGK PIGL PIGM PIGN PIGO PIGP PIGQ PIGS PIGT PIGU PIGV PIGW PIGX
PIGY PIGZ PLAUR SEMA6D
